PMC7847386 F1
Homo sapiens, Enrichr library PFOCR Pathways 2023

Study: PMC7847386
Set type: genes read from a pathway figure of a published paper
Resource: https://pfocr.wikipathways.org/

Genes (14):
- ACE2 (angiotensin converting enzyme 2)
- MYD88 (MYD88 innate immune signal transduction adaptor)
- ENDOU (endonuclease, poly(U) specific)
- CGAS (cyclic GMP-AMP synthase)
- IRF7 (interferon regulatory factor 7)
- NLRP3 (NLR family pyrin domain containing 3)
- TLR7 (toll like receptor 7)
- IL18 (interleukin 18)
- TLR3 (toll like receptor 3)
- MAVS (mitochondrial antiviral signaling protein)
- TLR8 (toll like receptor 8)
- TBK1 (TANK binding kinase 1)
- IRF3 (interferon regulatory factor 3)
- GSDMD (gasdermin D)
